autophagic
Homo sapiens, Harmonizome dataset GeneRIF Biological Term Annotations

Set type: biological term
Association: gene-biological term associations from literature-supported statements describing functions of genes
Measurement: association by literature curation

Genes (160):
AEN, AGER, AGT, AKT1, AMBRA1, ANGPTL8, ANXA1, ANXA5, APOL1, APP, ATF4, ATG101, ATG16L1, ATG5, ATG7, ATN1, ATP6V0C, BAG3, BAK1, BAX, BBC3, BCAR1, BCL2, BECN1, BIRC5,
BNIP3, BNIP3L, BRAF, CALCOCO2, CASP8, CASP9, CCL2, CD47, CD81, CD82, CHMP2B, CHMP5, CLEC7A, CLN3, COL6A1, CSNK2A1, CTSB, CTSD, CTSS, CXCL10, DAPK1, DIRAS3, DNM2, DRD2, DUSP4,
E2F1, EEF2K, EGFR, EHMT2, EPAS1, F3, FADD, FLCN, FOXO1, FOXO3, GABARAPL2, GJA1, GPSM1, GRB2, GRN, GSK3B, HDAC6, HIF1A, HMOX1, HSPB1, HTT, IFNA1, IFNG, IGF1, IGF2BP2,
IL1B, IRAK3, IRGM, JUN, KEAP1, LACRT, LMNA, LRSAM1, MAP1LC3A, MAP1LC3B, MAP1S, MAPK1, MAPK14, MAPK8, MAPT, MCM7, MIR106B, MIR23B, MIR30B, MIR30D, MLH1, MSH2, MTMR6, MTOR, NAPA,
NBR1, NCOA4, NDRG1, NFKB1, NLRP4, NOTCH3, NPEPPS, NTRK1, OPRK1, OPTN, PARK7, PARP1, PICALM, PIK3C3, PINK1, PLG, PLIN2, PMAIP1, PML, PPP2R2B, PRIMA1, PRKAA1, PRKAB1, PRKCG, PRKCI,
PRKN, PTEN, PTPN13, RAB1B, RAB32, RAB7A, RARA, RIPK1, S1PR5, SH3GLB1, SNAP29, SNCA, SOD1, SOD2, SQSTM1, STAT3, STX5, TFEB, TIGAR, TNFSF10, TP53, TP53INP2, TRIM5, TXNIP, ULK1,
UTRN, UVRAG, VAMP8, VHL, VMP1, VTI1B, VWF, WDFY3, WIPI1, XBP1
